Gene list: SIN3A_MEL cell line_mm9_1 (part 2 of 3)
Species: Mus musculus (genes given as human orthologs)
Database: Harmonizome dataset ENCODE Transcription Factor Binding Site Profiles
Set type: transcription factor binding site profile
Association: gene-transcription factor binding site profile associations by binding of transcription factor near transcription start site of gene in cell line
Measurement: transcription factor DNA-binding by ChIP-seq

Genes, continued:
AP2S1, TSPAN3, PSMG3, AMPD2, EEF1E1, OLA1, SHLD2, SAFB2, SCRIB, FBXW5, SINHCAF, OGA, COMMD7, CYC1, SLC35B2, IQGAP1, GMEB2, KNSTRN, LRPPRC, GALT, DOCK10, MCM7, ARHGEF39, CRIPT, BNIP3L,
HNRNPUL1, TFR2, CS, COPB1, PIAS1, TAGLN2, GRN, DSTN, NSDHL, PHC1, TRIM58, RALY, LUZP1, MARCHF3, STYX, RHD, BCKDHA, GDF9, FLOT1, PIGF, ZRSR2, SNORA21, TRIM27, NEMP1, ATP6V1H,
SLC71A2, ATP5F1A, AIMP1, FASTKD1, UPF2, ORC1, NR2F1, ASPHD1, HAUS6, CLCN2, GGA2, LMO4, DDIT3, NEK1, DNAJC24, ELF4, NEURL4, IGF1R, ARHGAP9, LIPA, PASK, MIR301B, DPP4, RENBP, MTRES1,
NRXN1, ZSCAN10, RPF1, TRMT5, ZNF324, TTLL11, UNC50, TNKS, ETFDH, PTDSS1, STUB1, APLP1, USP2, CTBP1, CBX6, TRMT61A, METTL18, MRPL27, GMPPA, TREX1, TPD52L2, PCCA, ARL8A, NCOR2, SCAF4,
ETV3, TMEM231, FBXL14, NSUN5, PRDX5, PEX16, KBTBD3, TMPPE, TEX30, SLC25A23, CATSPER2, CNPPD1, AFTPH, GABARAPL1, ADI1, ZSWIM4, DNAJC3, ZNF318, TRMT10C, RFXAP, DNAJC30, TMEM67, GDPGP1, HGS, BLOC1S1,
TIMCC, NDUFA1, MKRN2, XRCC2, NOL11, TIMM21, SKA2, GBA1, ZPBP, CARF, SPINT2, RAB34, GOLGA7, BBS1, RNPS1, TUBA1C, ODC1, ZFP82, ACAD9, GLMP, ACSF2, TAMM41, PTPN11, RPS2, NAMPT,
GMCL1, SLC25A38, TECPR1, HSPE1, ZNF563, VCPIP1, ZNF471, NME6, WDR38, NBAS, IFNAR1, TMEM25, SEPTIN5, JAK2, BLVRB, NDUFV2, DTNBP1, HPCA, ARL4A, TRIM65, NCOA4, RTN4IP1, PLA2G6, HMGA1, AMH,
ERCC6L, FAM76B, MVP, TBC1D20, CNOT8, HMG20A, INTS5, XPO6, GLO1, DNAJC1, SNRPB2, GMIP, BIRC6, SLC26A2, BTG2, DHRS1, DDX54, TMED1, RAB11FIP3, ZNF292, POLR3B, DUSP10, TMEM175, UBE2V1, TRAPPC8,
MIR762, CLCN6, TIMMDC1, SEC61A1, PGGHG, TIMM10B, RBM15B, OBI1, RPS27L, SLC39A8, CTSC, SDHAF2, ZCWPW1, PPP1CB, PDSS1, KATNBL1, TTC33, TRPC4AP, GCLC, MLEC, ISOC1, DUSP19, NXT2, SAMTOR, FOXO4,
ZFAND5, GOLGA4, WDR46, U2SURP, MTG2, SEPTIN11, TUFT1, ARPC2, SPEF2, SERINC4, PORCN, TCTN3, ABHD15, CD46, CCDC57, ZDHHC24, MRPL40, CMTM7, TET2, POLR1C, SNAP29, CBR4, CDC25A, ZKSCAN5, TUSC2,
MTMR3, IFITM2, FBXL18, IPO5, EPOR, MSANTD2, MTMR4, ZNF595, HNRNPK, NDUFAF3, DENND4A, PTP4A2, CPT2, HSPA2, CCNG1, ATG4B, ZNF655, CPTP, SACM1L, SIMC1, KLHL24, AHCYL1, SELENOF, HYAL2, MFSD2B,
M6PR, ANKRD54, PITPNA, ZMYM3, RAP1A, NDUFA6, DPH1, NNT, SENP5, ROM1, CFL1, GRHL1, HERPUD2, BMP2K, PHLDB3, UBAP2, MOCS2, ANXA4, EEF2, AVL9, CBFA2T2, ALKBH8, BTF3L4, LUC7L3, IKBKE,
DNAJC28, ITGAL, MED17, SIX2, CINP, TRIM35, AFF4, GGA3, PEX12, ESYT2, RBM5, BAHD1, CHURC1, SERAC1, ZFPL1, ATAD1, PTP4A1, BAHCC1, ADAMTS10, ELOB, CBL, ANKRD28, MSTO1, TIMM10, NHP2,
FUT8, GATD1, C9orf72, POR, KIF20B, ACTRT3, PHF23, PTMA, PFAS, TTLL5, MRPL34, COX5B, ILKAP, HCFC1R1, TXNRD3, PIP5K1A, NUB1, SLC35F5, ABHD18, ELP1, OGFOD1, C9orf40, PPIL1, CNP, PRC1,
SREBF1, RGS19, IDH3G, NUDT5, AMER1, RIOX1, RPA3, VDAC2, ZNRF1, ST6GALNAC4, CHMP5, PPP1R13L, RRBP1, SNORD19, PLEKHH3, LRGUK, HMGCR, CEP290, IFT54, FTSJ1, SETD4, MEMO1, KLHL7, MRRF, MTRFR,
EIF4G1, LNPEP, SNTA1, TSEN34, SLC6A8, METTL25B, CORO1C, CLSTN3, RPL8, ATF5, PLEKHA6, WDR4, AKAP7, ETFRF1, SLC39A9, STK11IP, TRIR, PUS10, PSPC1, KLHL12, FBH1, ETV4, ZNF169, TCTN1, POLR3C,
POLR2A, USP4, KCNH6, ARGLU1, SOAT2, VPS4A, SLC6A9, CUL5, PTPRVP, STX16, ZNF322, EXOC3, HOXC10, RBM48, VRK3, INPP5K, SORD, RAB5A, HEXIM1, NDUFA11, USP24, PKD2L2, TUBD1, EXO1, TRAF4,
BAG2, FAM120B, KDM5B, AKR1B1, TRIT1, TKT, CEBPG, CERS1, PPP1R3E, HIPK3, PPP6R3, ENO2, RERE, ACAT1, SNX17, CIAO2B, STARD8, RPL23A, UQCC3, CCDC167, CDK4, ZNF780A, GAB2, UNG, MANF,
ADISSP, ATPAF2, PIM2, NRARP, ZNF609, MTIF2, RABEP1, SEPTIN8, GSE1, LYRM4, FN3K, MTBP, GET4, RPS6KA4, TIMM13, TMEM14C, TRIAP1, NME3, ZNG1A, MRPS18B, AQR, MRPL13, TTBK2, TMEM131, C9orf85,
GPAA1, DNAJC9, XPO1, MLLT3, HSD17B12, NFXL1, METTL17, MKI67, PYROXD1, PRPF19, POLR2H, MIR718, UBR1, TIMELESS, EXOC1, PUS7, AP1M2, SELPLG, TRADD, C1orf50, SPATA33, MRPL57, NCOA5, DBI, ARMC1,
PDLIM5, HIBCH, PINLYP, MAP4K1, YJU2, CDC42EP4, CNIH1, MRPL3, WDR7, SLC67A1, KATNIP, PCGF1, SLC25A12, RPS6KB2, AMMECR1, MAGEB3, CRNKL1, SRA1, TMED6, PPP1R12C, CREB3, CTSL, ATF1, FADS1, GNL1,
ISCA2, LRRC14, XRRA1, TBC1D22B, TDRP, SNRPB, IRF2, CLPP, RWDD2A, CC2D1B, PFKL, KCTD11, ATP5PD, EIF2S2, GHDC, FEM1A, NFIX, TM2D3, MAN1A2, BLOC1S4, STAB2, SDCCAG8, KIDINS220, NME1, TTC17,
PYCR2, NOMO1, FOXJ3, WDR48, VASH2, TEDC1, WDR43, SMC4, ANP32A, SMYD4, DRC9, CREBRF, MRPL54, DDA1, HCN2, CATSPERD, POLA1, KEAP1, VHL, NCBP2, DENND10, RANGRF, SEMA6C, NUAK1, TMEM63B,
CISD2, PPAT, WDR74, SESN3, ZMYM1, CCDC17, GTPBP6, TRPM7, CTDP1, HEXB, KIAA0232, RPS25, MED1, MIF4GD, ARF4, LAMP2, LIPT1, GFM2, RCSD1, PPFIA3, NUDC, PFKFB1, SAT2, PLPP7, FBXO22,
KLHL26, MVB12A, RGS12, CCNE1, ATG101, CPSF3, CHCHD5, POMP, LITAF, MACIR, WNK1, MRTFA, PIN4, TNFRSF14, FADS3, DHODH, TSPYL3, BRMS1L, STX18, METTL5, PDCL3, MCTS1, NDUFA13, ZSWIM7, SUZ12,
ADIPOR1, RNF17, TECPR2, PEBP1, FBXO38, GPRASP1, TMEM242, JPT1, IFI27L1, CMSS1, KIF18B, RBM12, RFESD, DNAJC25, VSTM2L, CYB561, GRIN2D, WAS, EMC4, FKBP4, DIP2B, PLEKHJ1, SLC52A2, RETSAT, WHAMM,
CPNE9, POLL, DHRS11, G2E3, JOSD1, PC, HSPA4, PHKB, BOD1L1, PHIP, KDM1B, FMO5, RNGTT, COPZ1, EIF1AD, CYB5B, EIF3A, PPT2, ZBTB6, ANKFY1, IMMT, C12orf43, ITPR3, GTF2F1, VARS2,
ZCRB1, VPS8, STAU2, TRAPPC1, RSAD1, EIF3D, INTS14, SLC7A1, EPHX1, ANAPC7, RBM27, NEDD4, BACH1, CBY1, FAAP100, TM9SF1, LY6G6F, PIK3R1, ATP6V1E1, WDR54, TIPE1, ABCG1, ELOVL3, CD55, MDM4,
MGAT4B, PLCD3, KTI12, CHD3, COX5A, DERL1, DDX50, STK11, ANGPT1, MIR425, ATXN2, PI4KA, G3BP2, ENO1, HIF1A, PNPLA6, SPCS3, CREBBP, PLAAT3, CFAP52, LATS1, UQCRH, PSMG4, ALYREF, CLPTM1,
CCR3, GYPC, VPS53, ZNF266, CLCN7, MTMR9, G6PD, PGP, YOD1, RAB3D, UBXN6, UNKL, SETD7, PAK4, DCUN1D5, SNORD42B, RNF44, UBA1, SRP72, PLS3, GTF3C2, ABHD17B, PARP10, CIAO1, PTCD3,
POLD3, ADPRM, SNX33, CFAP96, HLX, PRR11, TENT5C, RHOB, RBM22, PCYT1A, SARAF, RPUSD2, SWSAP1, BABAM2, SNX20, AGPAT2, GATA3, SLC43A3, RBM7, GOT1, PTPRS, VASP, NDUFS5, WIPI2, ICAM4,
PAPSS1, ARL4D, RINT1, MYLIP, DIP2A, MRPS21, SELENOK, MAPKAPK3, BRD3, RIOK3, TAF5, PDHB, VPS50, CCDC146, PPP2R5E, ZNF235, CSNK1E, CAMK2G, COX8A, KIAA1143, PEX11B, AUH, SPATA17, SUPV3L1, TCOF1,
GOLGA2, PRKDC, DPP3, SRM, TTC27, BARD1, LRRC47, SNHG9, TMEM116, FZR1, PDIK1L, CEP83, ANKRD35, ATG13, RASD1, SHCBP1, PEX14, CLBA1, EMC2, MSL2, C17orf58, AGL, CBLB, PLEKHO2, VAV1,
RNF208, CEP120, ORMDL1, SPDL1, GLRX, SEMA6B, U2AF1, NPAT, PDK2, CCDC51, LARP4B, TST, ZNF768, IREB2, RGP1, TSR3, CRYL1, L3HYPDH, DYRK2, ANTKMT, RAB9A, UBA6, DNAJB2, TSPO2, MXI1,
ZC3H11A, ATP6V1F, CACTIN, TSFM, NLRP10, ST3GAL1, SELENOW, IST1, OSGEP, RPS27, UAP1, SRD5A1, ALDOA, FRAT1, TPRKB, SLC9A1, NDUFB9, PIK3R2, PTPN23, PTEN, SLC36A1, COMMD4, QTRT1, NPDC1, C3orf38,
PXK, POGLUT2, SOD2, GORAB, DNAJC7, NDUFB11, TXNDC11, MARS1, NFX1, PRAF2, CAMSAP2, SLC35F6, NUDCD3, SERTAD3, UFSP2, FBXO45, NPEPPS, SLC11A2, ABHD17A, MIR449B, MYNN, UBASH3B, MIR451A, RPP38, POLR2L,
TP53I13, PRP4K, CASP6, KLF16, SLC19A1, TLE5, UTP15, KAZALD1, RUFY1, COPS6, S100A1, RBM45, ZCCHC2, SUCLG1, ZNF706, GORASP1, TSPAN17, CENPK, DLG4, S100PBP, CYGB, IFT46, MED31, RBM4B, SELENBP1,
EME2, GPATCH1, ZC3H12A, BMF, STK40, STXBP2, BRI3BP, POLQ, TGOLN2, DENND6B, PHKA2, CRYZL1, CELF3, PCED1A, CTXN2, STXBP4, KSR1, FARP2, RNFT1, CDK20, ATP1A1, HSD17B8, MACROD1, CMAS, POLR1D,
FDXACB1, GTF2E1, HYOU1, CDC42EP2, TRMT10B, RAB11A, OGFOD2, WIPI1, CSNK1D, ARL10, DPF2, TBC1D9B, KAT6A, FARSA, CAB39, DHX35, SLC40A1, ALMS1, RPL10A, FAM220A, C6orf62, SERTAD1, PEAK1, FEM1B, RTKN2,
RPS6KB1, NMNAT2, SHARPIN, SAP18, ATP2B4, COMMD6, SARS1, EARS2, PRPSAP1, EFNB1, ANAPC10, TAB2, DEPTOR, EML3, AFF3, NSMCE2, FAM161B, SLC46A3, CCNT2, ZWILCH, PNPLA7, CCSER2, PCSK4, RUVBL2, TMEM125,
LAMTOR5, ATXN7L2, NUP214, ZBTB2, MRPS34, ZDHHC13, TRIM25, AAK1, NKAP, CHRNB2, METTL13, GAS2L1, ERMP1, PSMB6, TRABD, MAP3K11, GLB1L, POLR3K, BFAR, EIF4ENIF1, NGLY1, ADD3, QSOX2, RTN4RL1, SUN1,
N4BP2, SOCS1, LTAP1, TMEM107, LAG3, WTAP, GPATCH11, ACAT2, FARSB, IFT88, ZFP69, FAR1, MSI2, NFYA, SEC16A, RANGAP1, RHEB, E2F1, PRR14, CMTR1, URI1, CCNA2, ABL1, TOMM5, RSPH9,
RRAS, MTF1, NDUFB5, EIF3E, DNAJA3, GDAP2, NUCLEOLIN, MED6, OTOS, CENPH, UTY, ANAPC4, ARCN1, CLTC, ANKRD13B, ORC2, LEKR1, IL17D, GALNT7, PLEKHO1, REEP5, EYA3, PHB1, ENY2, NFKBIL1,
SLC35E1, MUS81, PPP3R1, JAK3, FOSB, TCAIM, NASP, KCTD13, TSEN15, ZNF219, ACIN1, NRBF2, PRKX, LSM14A, SLC25A42, DHRS7B, IGSF8, COA3, DGCR2, GSPT1, RBIS, NEK6, CAPRIN2, SAP130, BLOC1S3,
ITPRID2, DNAJB11, SNAP23, DRAM2, ARSA, PARD6G, MLF2, GATC, PALB2, ATG2B, OST4, BID, RNF215, CLPX, RXRA, ITPKA, USP22, S100A13, BCORL1, EML5, FAIM, HMBOX1, DZANK1, MCMBP, CLCC1,
CALU, AP2B1, HEXIM2, FBXL8, GSN, EMD, HMMR, ALG13, RANBP2, CSTF1, PPIL3, GPC4, RTF1, TBL2, LARS1, DDX55, BAIAP2, PLGRKT, MMS19, RAB27A, TFE3, SEC14L1, FBXO3, RBM12B, CNTD1,
ZEB1, CCT5, SPOUT1, TSPAN5, PDP2, TWF2, NUP133, MARCHF5, NDUFB6, TRIM11, CD151, METTL4, PSEN1, PLD6, FGD3, LAPTM4A, RPL22, DYRK1A, KLHL22, ODF2L, ZCCHC9, STX7, EXO5, PHLPP1, AGFG2,
PARP3, REL, UBE2F, ZBTB4, LACTB2, WDR73, STRADA, NRAS, N4BP2L1, EPN1, EHBP1, HAGHL, SAP30, ELOA, SPTSSA, MYO19, ANKRD13C, UBAC1, SLX1B, TMEM87A, TAF2, AP1S1, SF3A1, GPATCH3, HLA-DOA,
ADH5, CCDC22, GALR3, MYDGF, KCNK5, SUMO2, RNF6, TOR4A, SPAG5, MAPK8IP2, DNAAF5, ABCA2, MIR449C, SH3BP5L, XKR9, LIMD2, USP9X, FAM149B1, RUMY1, LIN52, PDCD11, HBP1, CLP1, ATP6AP1, AHSA2P,
SNAPIN, PGAP6, CCDC9B, AEBP2, SAMD14, SOCS2, PREPL, TRIM39, GOLGA5, AKR1A1, MBP, TGM1, ZFC3H1, USP33, CCDC87, ITGB3BP, ACAA2, BUB1, ATP5MG, ZNF346, ECE2, CHCHD10, FGD2, POLR3H, SDCBP,
HDAC11, KDSR, BOP1, PER2, RAB5C, RAB35, IFT122, FEZ2, CDADC1, BAZ2A, ZNF668, GALNT4, PVT1, PSMC2, UBE4A, LUC7L, BRD10, SRPRB, PDCD6, ZNF182, SLC25A43, ERP44, PCK2, C19orf81, RRM2B,
PSD, ARSK, SLC2A1, RGCC, TRIB3, TXNDC5, FAM50A, PIGB, HYAL3, EXOC5, BRCA1, WBP1L, C2orf76, CCNJ, SNU13, PIGL, SLC44A1, CPSF7, TMEM115, GNPAT, TIMM50, SNX1, MGRN1, RLIM, MPND,
NOSIP, GFOD2, RFX1, IER5, ZNF236, SEC14L2, TPH2, SLC25A17, CEP104, SEC61A2, ENKUR, CCSAP, AURKA, GCLM, ATP5F1C, DERL2, CDCA3, ALS2, PITX3, HMBS, CEP162, PWP2, TYK2, TEPSIN, ZDHHC7,
ZDHHC12, PRDX1, OTUD6B, TOGARAM1, GABPB1, VTA1, DDX25, SCAMP4, FBXO42, ERBIN, SMC6, UBE2D2, LYSMD1, RNFT2, DHFR, PSMD8, LAGE3, GDPD1, MED14, RIOK1, TSACC, BMPR1A, ZNF397, ZNF687, ERN1,
ERCC1, GSTO1, RICTOR, TOR1AIP2, TBCK, PLD3, CCT6A, CXXC1, PTGES2, SMNDC1, INPP5D, COPS7A, OXSR1, CEP44, HYCC1, ATM, TMTC4, ALKBH7, RASSF1, PEX13, HPRT1, GKAP1, FKRP, MZT2A, MGAT1,
JARID2, HCN3, VAPA, GPS1, ZMYND19, MAN2A2, CDK16, VMA22, SGF29, ACBD5, RBM38, HNRNPDL, ACADSB, TMEM170B, NDUFAF6, CAAP1, RASGRP2, EHMT2, KCTD9, BLCAP, IFRD1, RPL22L1, UBLCP1, SMC2, TFPT,
ABCB9, SAFB, HIC1, BIN3, BCAP29, TTPAL, BIRC2, RAD54L, RREB1, VGF, COX6A1, ARHGEF9, SLC20A1, TMEM186, KPNA4, CTH, KANSL2, DUSP23, EXOSC5, HIPK2, ELOVL5, VSIR, MFSD11, PFKFB3, LAP3,
TFRC, OPA3, AFMID, DNAJA1, DCPS, WASL, RNASET2, TRA2A, WDR62, ZNRF2, GDI1, LSM11, MCM8, CDC45, TRMT1L, SPTBN4, PSMG2, CAND2, OTUB1, NF2, MIEF1, CHAC2, ATXN3, FLCN, STX8,
MKS1, EIF3J, NAP1L4, PPP1R10, TMX4, DUSP5, CIART, NEK8, MIGA2, CTSD, MIR143, MED26, HMG20B, MRPS27, PHKA1, MRPL36, DGAT2, SLC35G1, PELI1, NMRK1, COQ9, RSU1, HSD17B4, PPIA, SAC3D1,
ZW10, ULK3, FBXO30, FIRRM, MYL12A, FAU, RAB1A, KLHL42, FAAH, RAB12, RPS28, TCF19, TXLNG, CDPF1, RAB3GAP1, RBM18, GSTM4, PRKACB, MCPH1, RPS4X, DCP1A, ZNF282, CAT, AURKAIP1, PADI2,
ATP6V0B, ROCK1, PPM1B, MAP3K14, PRICKLE3, FBXL3, ATP13A2, ARPC4, PRRC1, B9D1, VILL, KCTD7, GAMT, ZNF780B, WDFY1, UBE2J2, AAMDC, ADHFE1, MED8, CSNK1G3, ZNF761, NAGK, COX19, CHID1, UBALD2,
MTREX, PI16, LBR, VPS36, FBXL20, ZMIZ1, ARPC3, INPP4A, CDK7, TRAF5, SSB, NECAP2, ARHGAP21, NSUN6, WNK4, XBP1, ECHS1, DUS3L, SKIL, DNAAF4, SEC24C, SPCS2, MKNK1, HLA-DOB, LSM14B,
DGKZ, AFG3L2, FZD7, MADD, LRRC56, WDR3, DSCR8, MTTP, FKBPL, CUL2, ACAP2, CCNH, SENP7, ACOT8, PNKP, ORC6, PHC3, PLBD2, SUGP1, KLC2, PPP4R1, VMAC, ZFTRAF1, FBXL19, PRRG2,
RNF5, GPN2, RABL3, BRWD1, ADGRE5, TRAPPC2, VAPB, GUK1, CCNK, DDX52, DSCC1, DDX3X, SAMD1, SETDB1, SPRYD4, TRMT10A, HTT, GATB, TRAPPC11, XXYLT1, HIGD1A, C1D, TAF9B, OSBPL8, IFT57,
STT3A, LST1, UQCC1, NCBP3, KNOP1, RHOBTB2, UGGT1, DDX6, NDC80, AMMECR1L, ZXDC, NOP16, SLC30A5, CCAR2, SLC25A10, KIAA0513, ATAD2, MTFMT, SETX, KCTD18, CACNB1, EXOC7, TRAIP, CRK, RHOG,
SLC35B3, UTP23, CEP63, SNAPC1, NACA, GRM4, ADAT1, TMC8, DDX3Y, RPP14, IK, NDUFV1, ZNF653, MRPS24, HNRNPD, ILF3, RHBDF2, TNK2, EDA, CENPP, HARS2, SMARCD1, SESN2, CD82, TRIM23,
ATF6, NDUFAF5, CHEK1, AKT2, LYRM7, SEC13, CBX2, ARHGEF1, NFAM1, THADA, SPRTN, FAM78A, THG1L, CBLL1, TRNT1, SNX11, ITM2C, SPAG4, MAX, ELOVL6, CYB561D2, RAP1B, TRAPPC5, TAX1BP1, CCDC159,
RAP2B, LNX2, ZC3H13, ATP6V1B2, ARIH1, CCHCR1, EMC7, TMED2, DCAF11, NFATC4, CAPG, EIF2B3, MED29, SAPCD2, INTU, RTKN, BORCS8, CLINT1, SNX29, AKR7A2, GOLM1, CD320, CCDC85C, SRSF6, SH3BP5,
ARB2A, ERICH1, VPS16, ECSIT, UBE2E3, ZNF503, HPS5, SURF1, DNLZ, REEP4, GOLPH3, TXN2, TIMM22, RPIA, NDUFS2, HS2ST1, CAP1, MFF, FKBP3, POLR1B, SLC9A9, TTC14, CARS1, MFSD1, OARD1,
R3HDM4, MCM6, ICE2, RBP2, SLC20A2, CYRIB, RTN4RL2, ZNF395, CIB2, CTNS, SUDS3, DKC1, FBXO33, PIGM, RUBCN, CCT7, RNF26, KLHL17, CDK5, ZPR1, GNPTAB, UQCC2, SENP2, AP1M1, AP3D1,
SMAD4, NQO1, RELA, ANAPC5, URM1, SREBF2, GTF2E2, APC, USP30, FUZ, MRPL58, TBP, MAD1L1, SRRM1, EXOSC1, RALGDS, DNAJB12, DIPK1A, ITPKB, LAS1L, BORCS7, NAA20, ERP29, MAPK1IP1L, ERGIC1,
TSPO, SBDS, HIVEP1, IPO7, G6PC3, CFAP418, CGRRF1, PTPN7, APEH, SNRPA1, OGDHL, FAM168B, ASCC3, PGRMC2, TP53, RFC1, NR5A2, NPC2, SNORD96A, YIPF1, DNTTIP1, WDR90, HMGB3, DDX28, TNFRSF12A,
ARID4A, ZSWIM8, CASK, IMP3, GLB1, VPS33B, POLD4, DHX38, PTS, PIP4P1, TIMM8B, TTC28, TMEM256, ZNF784, ZNF7, STOML2, PANK3, HERPUD1, MIR148A, TNFSF9, RELB, NEAT1, ZNF436, TIPARP, LARP7,
POLR2G, MSL1, COX7B, STOX1, NAA16, DDX21, ABCF1, TPRA1, RTEL1, MORN1, ST3GAL5, WDR20, RIPOR1, PGM2, SNORD42A, MAZ, SEZ6L2, ADAMTS6, UBE2Z, MPST, GRAMD4, FNDC3A, HCFC1, LRR1, LGALS1,
SPPL3, SCAF1, XRCC6, RAB8B, THOC5, PPA1, C16orf90, CLYBL, FYRD1, PCNX3, ZC3H14, KIF2A, GPSM3, CENPF, TRMT2B, NSUN2, TAL1, DOCK9, TMPRSS9, TMEM120A, NXF1, UBE2W, PPP2R3C, ARL2, CDKN2A,
ACO2, FLVCR1, SENP1, SIVA1, RPS18, RECQL5, SLC52A3, PKMYT1, ARV1, C16orf46, KLHL28, AGGF1, TUBA1B, GEMIN8, LCORL, TBCCD1, FADS6, TMEM68, GTF3C4, GATA1, TUBB2A, GRIPAP1, UQCR10, LYRM1, SLC39A1,
SNRNP25, ITPR2, RDH12, DHX37, TESK2, HDLBP, SERINC1, HSP90AB1, NAIP, BAG1, NFKB2, THUMPD2, RPS6KA2, RANBP9, USPL1, CDK10, GYPA, MIEN1, MOAP1, SMYD5, ALKBH1, NAB1, PGPEP1, MED21, UPF3B,
GMFG, ADAT2, COMTD1, RNF19B, SDHAF1, TGFB3, ITM2B, NCBP1, EFR3A, ING5, CALM2, CNR2, HECTD3, UTP3, ST8SIA4, ENTPD7, DOP1B, PRSS50, URGCP, PABIR2, VPS13C, TXNDC9, SLC12A9, VMP1, CDKL5,
METTL9, MIR130B, ANKRD13A, EXTL2, ASF1B, IARS1, WASF1, TEN1, AP5M1, NTF4, FMR1, CTDNEP1, GTSE1, TRIM33, TCEANC, ZFP91, IPO11, CDC42, NAT8, GPATCH4, GPATCH2, MTR, RNF139, LAMA5, TACC3,
TSTD2, RANBP3, TDP2, CDR2, MZT1, TCP1, IL6R, COMMD10, ITFG1, ALDH2, GNB4, TEAD3, C15orf61, EIF4A1, ZNF787, PML, MNAT1, SON, ZNF639, BRD9, ANKRD17, TIMM17B, MEX3A, ADK, SLC18A1,
PNP, PPP1R12B, PPIE, TERF2, NRDE2, TRAF2, CEP295, CTSA, YPEL5, AP4M1, XRCC5, CDC23, SRR, POLD2, SMYD3, UQCC5, LLGL1, ZBTB1, TFB1M, HACL1, KDM4A, FBXO36, KLHL21, APOO, LYAR,
USP46, ST3GAL4, COX7A2L, PHF14, MYCBP2, SHANK3, ARRB2, FBXO47, TMEM43, VPS35L, SAMM50, BTRC, YDJC, NDUFB4, VMA12, KIAA0586, FAM174C, BAK1, ATP6V1E2, LDHA, ELP4, CYP2U1, LAPTM5, WDR19, SLC37A4,
TRAPPC10, UBE2Q2, SH3BGRL, FAM222A, TMEM216, PTDSS2, SLC25A30, FUNDC2, SMG5, MROH8, BRCC3, FIP1L1, NLN, CSK, GPR108, DBP, RPL36, CHMP1A, RGS11, EIF1AX, PRPS1, CENATAC, ACAP3, AHDC1, TTC39A,
MAPK8IP3, NMT2, NBEAL1, FBXW7, CIMAP2, TMEM106B, CHAF1A, FLYWCH1, MARK2, CAMK1D, PDZD11, CMC1, FBF1, MTOR, CCDC134, PTTG1IP, SPRED3, GAPDH, EBNA1BP2, ANKS1A, HPS4, WDR25, HDAC1, SIDT2, ZNF526,
SCRN3, RBM25, ODR4, FBXW2, MAFG, RAD18, LHFPL5, AKT1, CCDC180, TCP11, ARFIP2, ANKMY2, NOA1, CAMK2N2, CABYR, NELFE, HINT3, PIK3IP1, BMP8A, NCAPD2, PSMD9, SLC30A9, MR1, DBT, PRPF8,
SMAD2, BUB1B, RTN2, SHKBP1, UBL3, PHF6, DCTN6, YIPF6, KIZ, EDF1, MIX23, SYK, TBC1D7, LPIN2, KIF3A, DLEC1, CNTROB, PEPD, GLS, SLC43A2, KPNB1, MMP14, DHX9, ATG5, REV3L,
SLC43A1, AP3S2, SRSF4, ZNF689, SPEF1, APOOL, SLC26A11, RBX1, ARL6IP4, ACOT7, CCNC, APH1A, CORO1B, PARP4, ZNF606, ASXL1, POLR2E, DPP9, LSM12, CAB39L, ZNF444, RBBP4, MRPL50, NUF2, DXO,
PRELID3A, NDUFA9, MAPK6, IRF3, INF2, TM7SF2, WAC, DNAI4, RNF4, CENPT, MAEA, STOML1, RWDD2B, POLR2B, UBQLN4, POLM, FAM76A, RBL2, ESF1, MRPS31, ECE1, ZDHHC1, GNL2, FBXL9P, GPX4,
ALDH3A2, MLLT6, CANX, STK10, SND1, MDC1, TEX10, HAT1, LLPH, CTSE, USP3, PPP4C, NDUFS1, CASP9, WDR13, DRC10, MMD, MBLAC2, CDCA4, TRUB1, POLB, PCDHGC4, CNNM3, TENT4A, BLMH,
STAT5B, FHIP2B, STAT2, TUT1, JADE1, DDOST, RNF181, RIDA, SPTLC2, DFFA, TSLIG3A, CECR2, NDC1, MOV10, HOXB13, ZBTB17, SYNCRIP, JPT2, ANKRA2, ALG14, PCGF6, MSN, NMRAL1, FDXR, MGA,
HMGXB3, UCK1, GOLGA3, SLC35A3, TENT4B, APRT, GEMIN2, SMPD1, SERPINB6, SHPK, SRSF11, AGO3, ATP5IF1, B4GALT7, UVSSA, SLC46A1, NSRP1, ARNT, MRPL14, SENP3, NDUFS4, PSENEN, SLC25A21, LRRC3, JMY,
CSNK1G2, SLC7A11, PCSK9, ZNF280C, HOXC9, NUDT19, EBP, CLK3, WDFY4, AGPAT5, LSM5, MRPL16, FRAT2, PPP1R35, EHMT1, ITPR1, TMEM129, SPRYD7, ADAMTS3, POLDIP2, DLST, CHM, SCARB2, ATP6V0C, ACTL6B,
ATG7, RNMT, RTRAF, RAI1, SBF1, SAPCD1, CD164, XRN2, ZNF277, LRTOMT, ARAP1, SMN1, RARA, SRGN, DGKA, PPP1R8, R3HCC1, CEP85, NDRG2, PRMT6, CWC27, ARHGEF40, DCAF4, NELFB, DISP2,
PPP6R2, RRP9, ZDHHC14, TMEM9B, ZNF846, IFIH1, B3GAT3, COPS8, EEF1AKMT1, RBM8A, VOPP1, H2AZ2, SWT1, SNRNP200, NPPB, UHRF1, MLYCD, NDUFA2, TMEM238, GABBR2, FANCG, KIF9, KXD1, SQSTM1, GBA2,
PRDX4, ECI2, RBBP7, KDM6A, DYNLRB1, PAK1IP1, PPT1, FLNA, MYO1G, C19orf53, UBOX5, DCTN5, USF1, DUSP11, DDX39A, C6orf89, AP2M1, SKIC2, LYPLA1, WHR1, NUDT18, TREML2, MYL12B, TRMT44, CHEK2,
ASPM, DOK4, NOL9, LAMTOR4, TCEANC2, CROT, NPHP1, PRMT5, SLC17A4, GOLT1B, NAGA, STK32C, DCTN1, ARAP3, ABL2, MAP1LC3B, ZFAND3, DNAAF19, ZSCAN29, ZFYVE27, ASB11, RPS6KC1, MEX3D, CBARP, BBS2,
LRP6, SEC23A, WRAP73, BRD1, HNRNPUL2, NAA60, EMC9, JRK, RBM26, VWA5A, HSPB9, SMARCD2, CHST11, ZNF2, BRWD3, DESI1, CYP4F3, PSMD10, C4orf46, HOMER1, TPX2, FAM91A1, TYW2, NADK, GPATCH8,
IGF2R, TRIP12, GLYR1, SPG21, UBE2L6, SOCS5, PAX9, GPR132, ATAD3A, CCDC34, MLF1, EXOG, TOMM70, ZDHHC20, FANCE, RBM14, DYM, TMEM134, COX14, PDPR, AZI2, SF3B4, DRC4, USP49, ZNF414,
ZNF740, MICALL1, SEPSECS, PYCR3, ECD, PRKAG1, APBA3, DDIAS, PUSL1, KMT2E, AHCYL2, SEC24A, NINJ1, MRM3, NDUFAF2, ICAM5, SLC39A11, CPAP, NUDT22, AZIN1, LTK, ATP5MF, TBL3, ATP1B3, MORN2
